Relations of Homo sapiens FLG in curated interaction databases, through Pathway Commons

FLG interacts with ACAD9 (BioGRID) [PMID 33961781]; ACE2 (BioGRID) [PMID 36057605]; ALDH3A1 (BioGRID) [PMID 33961781]; ANXA2 (BioGRID) [PMID 24981860]; APTX (BioGRID) [PMID 33961781]; AQP12B (BioGRID) [PMID 33961781]; ATG5 (BioGRID) [PMID 33024031]; ATP6AP2 (BioGRID) [PMID 33961781]; BLMH (BioGRID) [PMID 24981860]; BMI1 (IntAct) [PMID 34316702]; C18orf21 (BioGRID) [PMID 33961781]; C1orf35 (BioGRID) [PMID 33961781]; CASP14 (BioGRID) [PMID 24981860]; CCNC (BioGRID) [PMID 33961781]; CCR1 (BioGRID) [PMID 33961781]; CFAP298 (IntAct/BioGRID) [PMID 26186194, 28514442, 33961781]; CHD4 (BioGRID) [PMID 28977666]; CSNK2A1 (HPRD) [PMID 8270625]; CUL2 (IntAct/BioGRID) [PMID 21145461]; CYLD (BioGRID) [PMID 27591049]; DDR2 (IntAct/BioGRID) [PMID 35384245]; DDX24 (BioGRID) [PMID 35864588]; DDX3X (BioGRID) [PMID 34445801]; DPPA4 (BioGRID) [PMID 33961781]; DSG1 (BioGRID) [PMID 24981860].
FLG interacts with DTL (BioGRID) [PMID 33961781]; E2F6 (BioGRID) [PMID 33961781]; ERCC3 (BioGRID) [PMID 33961781]; ERP27 (BioGRID) [PMID 33961781]; ESR2 (IntAct) [PMID 21182203, 25604459]; EZH2 (BioGRID) [PMID 24457600]; FBXW7 (BioGRID) [PMID 33658012]; FCF1 (IntAct/BioGRID) [PMID 28514442, 33961781]; FIBIN (BioGRID) [PMID 33961781]; FLG2 (BioGRID) [PMID 24981860]; FLNC (IntAct/BioGRID) [PMID 30021884]; FNDC5 (BioGRID) [PMID 33961781]; FRMD1 (BioGRID) [PMID 33961781]; FTH1 (IntAct/BioGRID) [PMID 28514442, 33961781]; GALNT9 (BioGRID) [PMID 33961781]; GMCL1 (BioGRID) [PMID 26186194, 33961781]; GOT1 (BioGRID) [PMID 33961781]; GPR18 (BioGRID) [PMID 26186194, 33961781]; HNRNPA1 (BioGRID) [PMID 25324306]; HTN3 (BioGRID) [PMID 26544073]; INPP5A (BioGRID) [PMID 33961781]; KIF23 (BioGRID) [PMID 31586073]; KIR3DS1 (IntAct/BioGRID) [PMID 26186194, 28514442, 33961781]; KLF5 (IntAct/BioGRID) [PMID 35140242]; KLK5 (IntAct) [PMID 23629652].
FLG interacts with LARP7 (BioGRID) [PMID 26725010]; LRRC10 (BioGRID) [PMID 33961781]; LRRK2 (IntAct) [PMID 31046837]; MAK (IntAct/BioGRID) [PMID 27173435]; MAP1LC3B (IntAct) [PMID 20562859]; MAPT (IntAct) [PMID 26402096]; MCL1 (BioGRID) [PMID 26186194, 33961781]; METTL14 (IntAct/BioGRID) [PMID 29507755]; MLLT6 (BioGRID) [PMID 33961781]; MPG (BioGRID) [PMID 23537643]; MRM1 (BioGRID) [PMID 33961781]; NCAPD3 (IntAct) [PMID 29028794]; NPHP1 (BioGRID) [PMID 33961781]; OR13C3 (BioGRID) [PMID 33961781]; OR2A4 (BioGRID) [PMID 33961781]; P2RX6 (BioGRID) [PMID 33961781]; PCSK6 (HPRD) [PMID 11380615]; PI4KA (IntAct/BioGRID) [PMID 28514442]; PI4KAP1 (BioGRID) [PMID 33961781]; PINK1 (BioGRID) [PMID 31300519]; PKP1 (BioGRID) [PMID 24981860]; PPP2R2B (BioGRID) [PMID 33961781]; PRDM14 (BioGRID) [PMID 29178343]; PRNP (BioGRID) [PMID 36543142]; PRSS16 (BioGRID) [PMID 33961781].
FLG interacts with PSMD14 (BioGRID) [PMID 30745168]; PTDSS1 (BioGRID) [PMID 33961781]; RIPPLY3 (BioGRID) [PMID 33961781]; RNF8 (BioGRID) [PMID 35831895]; RNLS (IntAct) [PMID 30456273]; SAMD12 (BioGRID) [PMID 31406141]; SARAF (BioGRID) [PMID 33961781]; SCN3B (BioGRID) [PMID 33961781]; SH2D3A (BioGRID) [PMID 33961781]; SLC25A6 (BioGRID) [PMID 33961781]; SLC35F2 (BioGRID) [PMID 33961781]; SLX4 (IntAct) [PMID 19596235]; ST6GALNAC6 (BioGRID) [PMID 33961781]; STK11 (BioGRID) [PMID 33961781]; STK16 (IntAct/BioGRID) [PMID 28514442, 33961781]; STK4 (IntAct) [PMID 23386615]; STX17 (BioGRID) [PMID 33961781]; TBC1D22B (BioGRID) [PMID 33961781]; TGM3 (BioGRID) [PMID 24981860]; TMEM79 (BioGRID) [PMID 32924931]; TNFRSF19 (IntAct/BioGRID) [PMID 28514442, 33961781]; TNIP1 (BioGRID) [PMID 36898370]; TUBG1 (BioGRID) [PMID 23443559]; TXNIP (BioGRID) [PMID 31669268]; UCHL5 (BioGRID) [PMID 21800051].
FLG interacts with UCP2 (IntAct/BioGRID) [PMID 26186194, 28514442, 33961781]; USP1 (IntAct/BioGRID) [PMID 19615732]; VHL (IntAct) [PMID 17353931]; WEE2-AS1 (BioGRID) [PMID 36123327]; ZC3HC1 (BioGRID) [PMID 33961781]; ZDHHC19 (BioGRID) [PMID 33961781]; ZRANB1 (BioGRID) [PMID 35944360]; ZSCAN12 (IntAct/BioGRID) [PMID 28514442, 33961781].